# GO0043085 positive regulation of catalytic activity

Organism: Mus musculus
Source: miEAA, miRWalk GO mature

microRNAs (34):
- mmu-let-7c-5p
- mmu-miR-122-5p
- mmu-miR-124-3p
- mmu-miR-125b-5p
- mmu-miR-132-3p
- mmu-miR-149-5p
- mmu-miR-15a-5p
- mmu-miR-16-5p
- mmu-miR-181a-1-3p
- mmu-miR-181a-5p
- mmu-miR-181b-5p
- mmu-miR-195a-5p
- mmu-miR-19b-3p
- mmu-miR-210-3p
- mmu-miR-223-3p
- mmu-miR-24-3p
- mmu-miR-26a-5p
- mmu-miR-297a-5p
- mmu-miR-301b-3p
- mmu-miR-30e-5p
- mmu-miR-324-3p
- mmu-miR-340-5p
- mmu-miR-34a-5p
- mmu-miR-34b-5p
- mmu-miR-34c-5p
- mmu-miR-362-5p
- mmu-miR-425-5p
- mmu-miR-449a-5p
- mmu-miR-451a
- mmu-miR-497a-5p
- mmu-miR-503-5p
- mmu-miR-709
- mmu-miR-7b-5p
- mmu-miR-9-5p
